Disease: glycine encephalopathy 2
Species: Rattus norvegicus
Database: Rat Genome Database disease ontology annotations
Description: A glycine encephalopathy that has material basis in homozygous or compound heterozygous mutation in the AMT gene, which encodes a member of the glycine cleavage system (protein T), on chromosome 3p21.
Identifier: DOID:0061001
Synonyms: GCE2
Parent terms: is a glycine encephalopathy
Evidence codes: ISO sequence orthology

Genes annotated directly (1):
- Amt (aminomethyltransferase): ISO from OMIM; ISO from ClinVar PMID:16450403
